Organism: Homo sapiens
Source: DSigDB
Evidence: ChEMBL activity

Targets (5):
- NCOR2 (nuclear receptor corepressor 2): IC50 503.39 nM
- NR2E3 (nuclear receptor subfamily 2 group E member 3): IC50 748.25 nM
- PPARG (peroxisome proliferator activated receptor gamma): IC50 503.39 nM
- BAZ2B (bromodomain adjacent to zinc finger domain 2B): Potency 14125.4 nM
- KDM4A (lysine demethylase 4A): Potency 22387.2 nM

Compound: GNF-PF-2893
